Organism: Saccharomyces cerevisiae
Source: YeastEnrichr library GO Molecular Function 2018
Set type: genes annotated to a Gene Ontology molecular function

Genes (15):
GRX6, ISA1, ISA2, ISU1, ISU2, JJJ3, KTI11, NBP35, NFU1, OLE1, RLI1, THI4, TPA1, TRR1, YFH1

Gene set: iron ion binding (GO:0005506)
